Set: Metabolic Diseases
Species: Homo sapiens
Database: Harmonizome dataset CTD Gene-Disease Associations
Link: http://ctdbase.org/detail.go?type=disease&acc=MESH:D008659
Set type: disease
Association: gene-disease associations by manual literature curation
Measurement: association by literature curation

Genes (106):
- ESRRA (estrogen related receptor alpha)
- CRP (C-reactive protein)
- HTR2A (5-hydroxytryptamine receptor 2A)
- ETFDH (electron transfer flavoprotein dehydrogenase)
- UPB1 (beta-ureidopropionase 1)
- PPARG (peroxisome proliferator activated receptor gamma)
- INS (insulin)
- DSG1 (desmoglein 1)
- CAT (catalase)
- FASN (fatty acid synthase)
- TNF (tumor necrosis factor)
- LEP (leptin)
- FOS (Fos proto-oncogene, AP-1 transcription factor subunit)
- SREBF1 (sterol regulatory element binding transcription factor 1)
- ADIPOQ (adiponectin, C1Q and collagen domain containing)
- RELA (RELA proto-oncogene, NF-kB subunit)
- ACACB (acetyl-CoA carboxylase beta)
- PPARA (peroxisome proliferator activated receptor alpha)
- ACOX1 (acyl-CoA oxidase 1)
- NOS3 (nitric oxide synthase 3)
- GPX1 (glutathione peroxidase 1)
- ATF4 (activating transcription factor 4)
- UCP2 (uncoupling protein 2)
- AKT1 (AKT serine/threonine kinase 1)
- SOD1 (superoxide dismutase 1)
- PRKAA1 (protein kinase AMP-activated catalytic subunit alpha 1)
- GPLD1 (glycosylphosphatidylinositol specific phospholipase D1)
- CCL2 (C-C motif chemokine ligand 2)
- LDLR (low density lipoprotein receptor)
- APOA4 (apolipoprotein A4)
- FDPS (farnesyl diphosphate synthase)
- APOE (apolipoprotein E)
- TGFB1 (transforming growth factor beta 1)
- PPARGC1A (PPARG coactivator 1 alpha)
- DUSP1 (dual specificity phosphatase 1)
- LPL (lipoprotein lipase)
- ALG9 (ALG9 alpha-1,2-mannosyltransferase)
- PRKAA2 (protein kinase AMP-activated catalytic subunit alpha 2)
- HMGCR (3-hydroxy-3-methylglutaryl-CoA reductase)
- APOB (apolipoprotein B)
- PRDX1 (peroxiredoxin 1)
- GSR (glutathione-disulfide reductase)
- IRS1 (insulin receptor substrate 1)
- SLC2A4 (solute carrier family 2 member 4)
- CYP1A2 (cytochrome P450 family 1 subfamily A member 2)
- PRRC2A (proline rich coiled-coil 2A)
- SP1 (Sp1 transcription factor)
- CPT1A (carnitine palmitoyltransferase 1A)
- APOC3 (apolipoprotein C3)
- GSTP1 (glutathione S-transferase pi 1)
- LCAT (lecithin-cholesterol acyltransferase)
- NR1I2 (nuclear receptor subfamily 1 group I member 2)
- EIF5 (eukaryotic translation initiation factor 5)
- ABCB1 (ATP binding cassette subfamily B member 1)
- IL1B (interleukin 1 beta)
- GPAM (glycerol-3-phosphate acyltransferase, mitochondrial)
- LIPC (lipase C, hepatic type)
- PFKFB3 (6-phosphofructo-2-kinase/fructose-2,6-biphosphatase 3)
- UCP1 (uncoupling protein 1)
- HSPA5 (heat shock protein family A (Hsp70) member 5)
- VCAM1 (vascular cell adhesion molecule 1)
- SIRT1 (sirtuin 1)
- ALB (albumin)
- HADH (hydroxyacyl-CoA dehydrogenase)
- IL6 (interleukin 6)
- CAMK2A (calcium/calmodulin dependent protein kinase II alpha)
- JAK1 (Janus kinase 1)
- SLC5A5 (solute carrier family 5 member 5)
- EGR1 (early growth response 1)
- H2AX (H2A.X variant histone)
- GCK (glucokinase)
- PSMD11 (proteasome 26S subunit, non-ATPase 11)
- FGD4 (FYVE, RhoGEF and PH domain containing 4)
- HNF4A (hepatocyte nuclear factor 4 alpha)
- ACOT4 (acyl-CoA thioesterase 4)
- MPO (myeloperoxidase)
- IGF1 (insulin like growth factor 1)
- PCP4L1 (Purkinje cell protein 4 like 1)
- VEGFA (vascular endothelial growth factor A)
- JUN (Jun proto-oncogene, AP-1 transcription factor subunit)
- DDIT3 (DNA damage inducible transcript 3)
- GPX4 (glutathione peroxidase 4)
- SOD2 (superoxide dismutase 2)
- PGK1 (phosphoglycerate kinase 1)
- CYP1A1 (cytochrome P450 family 1 subfamily A member 1)
- GNAS (GNAS complex locus)
- MMP2 (matrix metallopeptidase 2)
- POR (cytochrome p450 oxidoreductase)
- UBE2D3 (ubiquitin conjugating enzyme E2 D3)
- GFRA2 (GDNF family receptor alpha 2)
- GRINA (glutamate ionotropic receptor NMDA type subunit associated protein 1)
- APOA5 (apolipoprotein A5)
- RAPGEF4 (Rap guanine nucleotide exchange factor 4)
- CDC34 (cell division cycle 34, ubiquitin conjugating enzyme)
- PRIM2 (DNA primase subunit 2)
- JUND (JunD proto-oncogene, AP-1 transcription factor subunit)
- SDS (serine dehydratase)
- IFNG (interferon gamma)
- ABHD4 (abhydrolase domain containing 4, N-acyl phospholipase B)
- TUBGCP4 (tubulin gamma complex component 4)
- BCL2 (BCL2 apoptosis regulator)
- ATP2A2 (ATPase sarcoplasmic/endoplasmic reticulum Ca2+ transporting 2)
- MAPK14 (mitogen-activated protein kinase 14)
- CCNL1 (cyclin L1)
- CYBB (cytochrome b-245 beta chain)
- CYP3A4 (cytochrome P450 family 3 subfamily A member 4)
